GO term: telomeric D-loop disassembly
Species: Sus scrofa
Database: Gene Ontology annotations
Description: A telomere loop disassembly process that results in the disassembly of telomeric D-loops. A telomeric D-loop is a three-stranded DNA displacement loop that forms at the site where the telomeric 3' single-stranded DNA overhang (formed of the repeat sequence TTAGGG in mammals) is tucked back inside the double-stranded component of telomeric DNA molecule, thus forming a t-loop or telomeric-loop and protecting the chromosome terminus.
Identifier: GO:0061820
Parent terms: is a telomeric loop disassembly
Aspect: biological process
Evidence codes: IBA biological aspect of ancestor; IEA electronic annotation

Genes annotated directly (1):
- TERF2 (telomeric repeat binding factor 2): involved in, IBA; IEA

Genes annotated directly: involved in, IEA (6):
BLM, POT1, RECQL4, SLX4, TERF1, WRN
